Compound: ROSE BENGAL
Species: Homo sapiens
Database: DSigDB
Evidence: PubChem bioassay activity

Targets (4):
- AHR (aryl hydrocarbon receptor): AhR Potency (uM) 5.01111 uM; Potency 6.6824 uM
- AR (androgen receptor): Potency 13.3332 uM
- NR3C1 (nuclear receptor subfamily 3 group C member 1): Potency 8.4852 uM; Ratio Potency (uM) 13.4481 uM
- TDP1 (tyrosyl-DNA phosphodiesterase 1): Potency 14.9631 uM
